microRNA set: telomerase holoenzyme complex assembly (GO:1905323)
Species: Homo sapiens
Database: miEAA, GO Annotations indirect mature

microRNAs (177):
hsa-miR-3133 hsa-miR-548au-5p hsa-miR-15b-5p hsa-miR-3619-5p hsa-miR-30c-5p hsa-miR-4688 hsa-miR-6716-5p hsa-miR-375-3p hsa-miR-634 hsa-miR-920 hsa-miR-939-5p hsa-miR-548aq-5p hsa-miR-214-3p hsa-miR-548a-5p hsa-miR-8054 hsa-miR-548h-5p hsa-miR-7-1-3p hsa-miR-6884-5p hsa-miR-23a-3p hsa-miR-7-2-3p hsa-miR-548y hsa-miR-6794-5p hsa-miR-656-3p hsa-miR-20b-5p hsa-miR-4716-3p
hsa-miR-1302 hsa-miR-30e-5p hsa-miR-3191-3p hsa-miR-93-3p hsa-miR-6778-5p hsa-miR-6743-5p hsa-miR-761 hsa-miR-485-5p hsa-miR-548ae-5p hsa-miR-93-5p hsa-miR-548bb-5p hsa-miR-3943 hsa-miR-2115-3p hsa-miR-101-3p hsa-miR-519d-3p hsa-miR-499b-5p hsa-miR-10a-5p hsa-miR-760 hsa-miR-548j-5p hsa-miR-4801 hsa-miR-320a-3p hsa-miR-548w hsa-miR-548k hsa-miR-4652-5p hsa-miR-185-5p
hsa-miR-139-5p hsa-miR-582-5p hsa-miR-877-3p hsa-miR-548c-5p hsa-miR-4641 hsa-miR-4709-5p hsa-miR-421 hsa-miR-6873-5p hsa-miR-1343-5p hsa-miR-744-5p hsa-miR-600 hsa-miR-425-5p hsa-miR-200c-5p hsa-miR-5688 hsa-miR-185-3p hsa-miR-148a-3p hsa-miR-1244 hsa-miR-548ar-5p hsa-miR-6847-5p hsa-miR-4489 hsa-miR-500b-5p hsa-miR-6756-3p hsa-miR-370-3p hsa-miR-1323 hsa-miR-34c-5p
hsa-miR-548i hsa-miR-152-3p hsa-miR-193b-3p hsa-miR-6510-5p hsa-miR-626 hsa-miR-4648 hsa-miR-6859-5p hsa-miR-1233-5p hsa-miR-548ad-5p hsa-miR-16-5p hsa-miR-6798-3p hsa-miR-222-3p hsa-miR-4731-3p hsa-miR-4677-3p hsa-miR-17-3p hsa-miR-497-3p hsa-miR-374a-3p hsa-miR-455-3p hsa-miR-1238-5p hsa-miR-548ay-5p hsa-miR-6856-5p hsa-miR-5698 hsa-miR-4300 hsa-miR-25-3p hsa-miR-194-3p
hsa-miR-3916 hsa-miR-6826-3p hsa-miR-6722-3p hsa-miR-548av-5p hsa-miR-889-3p hsa-miR-20a-5p hsa-miR-1277-5p hsa-miR-548o-5p hsa-miR-505-5p hsa-miR-361-5p hsa-miR-183-5p hsa-miR-548ap-5p hsa-miR-3127-3p hsa-miR-548d-5p hsa-miR-4723-5p hsa-miR-1278 hsa-miR-6827-5p hsa-miR-1909-3p hsa-miR-5590-5p hsa-miR-3144-5p hsa-miR-6798-5p hsa-miR-335-5p hsa-miR-181d-5p hsa-miR-548b-5p hsa-miR-4257
hsa-miR-6090 hsa-miR-4724-5p hsa-miR-5591-5p hsa-miR-559 hsa-miR-3675-5p hsa-miR-17-5p hsa-miR-548ab hsa-miR-615-3p hsa-miR-3668 hsa-miR-3117-5p hsa-miR-4732-5p hsa-miR-548am-5p hsa-miR-296-3p hsa-miR-495-3p hsa-let-7b-5p hsa-miR-501-5p hsa-miR-6755-3p hsa-miR-1226-3p hsa-miR-6499-3p hsa-miR-371a-5p hsa-miR-362-5p hsa-miR-141-5p hsa-miR-324-3p hsa-miR-5003-5p hsa-miR-186-5p
hsa-miR-548as-5p hsa-miR-6832-5p hsa-miR-6758-5p hsa-miR-204-5p hsa-miR-6893-3p hsa-miR-6870-5p hsa-miR-148b-3p hsa-miR-4679 hsa-miR-224-5p hsa-miR-4530 hsa-miR-7111-5p hsa-miR-550a-3p hsa-miR-4298 hsa-miR-3674 hsa-miR-484 hsa-miR-548l hsa-miR-106b-5p hsa-miR-6876-3p hsa-miR-6810-5p hsa-miR-92a-3p hsa-miR-4283 hsa-miR-378a-3p hsa-miR-548ak hsa-miR-6726-5p hsa-miR-219a-2-3p
hsa-miR-4703-3p hsa-miR-3125
